Set: Gastritis and duodenitis, NOS
Species: Homo sapiens
Database: Enrichr library PheWeb 2019
Set type: genes mapped to variants associated with a trait
Resource: http://pheweb.sph.umich.edu/

Genes (24):
AC025263.3, ALDH1A2, AQP9, ARHGAP21, CTNNA3, DHX35, DHX37, EEPD1, GABRR1, IFT22, KDM4E, KHDRBS3, LINC02864, NOCT, NR3C2, PARVB, PODNL1, RAB3IP, RARB, TINAGL1, TNFAIP2, TOMM20, USP24, ZNF217
